Phenotype: resistance to chemicals: decreased (iturin A)
Species: Saccharomyces cerevisiae S288C
Database: Saccharomyces Genome Database phenotype annotations
Parent terms: is a resistance to chemicals: decreased

Genes whose perturbation gives this phenotype (1):
- ERG3 (C-5 sterol desaturase): null, classical genetics, minimum inhibitory concentration reduced to 4 μg/ml compared with 12 μg/mL in wt cells PMID:39094860
